# MP_DECREASED_FIBROBLAST_ADHESION

Organism: Mus musculus
Source: MSigDB 2026.2.Mm, Mammalian Phenotype Ontology

decreased ability of a fibroblast to adhere to another cell or to a non-cellular component of the environment

Members (16):
- Calr (calreticulin)
- Col13a1 (collagen, type XIII, alpha 1)
- Cripto (cripto, EGF-CFC family member)
- Daam1 (dishevelled associated activator of morphogenesis 1)
- Dlc1 (deleted in liver cancer 1)
- Dnm1l (dynamin 1-like)
- Fndc3b (fibronectin type III domain containing 3B)
- Itga11 (integrin alpha 11)
- Mtss1 (MTSS I-BAR domain containing 1)
- Myh9 (myosin, heavy polypeptide 9, non-muscle)
- Nckipsd (NCK interacting protein with SH3 domain)
- Palld (palladin, cytoskeletal associated protein)
- Postn (periostin, osteoblast specific factor)
- Rapgef1 (Rap guanine nucleotide exchange factor (GEF) 1)
- Tgm2 (transglutaminase 2, C polypeptide)
- Vcl (vinculin)

Exact source: MP:0014698
